# regulation of retinoic acid biosynthetic process

Organism: Danio rerio
Source: Gene Ontology annotations
Aspect: biological process
Evidence codes: IGI genetic interaction; IMP mutant phenotype

Any process that modulates the frequency, rate or extent of retinoic acid biosynthetic process.

Genes annotated directly (5):
- apc (APC regulator of WNT signaling pathway): acts upstream of or within, IGI with ZFIN:ZDB-GENO-090916-1, ZFIN:ZDB-MRPHLNO-060214-6 PMID:20850014; IGI with ZFIN:ZDB-GENO-090916-1, ZFIN:ZDB-MRPHLNO-101021-7 PMID:20850014; IGI with ZFIN:ZDB-GENO-090916-1, ZFIN:ZDB-MRPHLNO-101021-8 PMID:20850014; IGI with ZFIN:ZDB-GENO-090916-1, ZFIN:ZDB-MRPHLNO-101021-9 PMID:20850014
- hmx4 (H6 family homeobox 4): acts upstream of or within, IMP PMID:21539831
- kdm1a (lysine demethylase 1a): acts upstream of or within, IGI with ZFIN:ZDB-GENO-090916-1, ZFIN:ZDB-MRPHLNO-101021-9 PMID:20850014
- lef1 (lymphoid enhancer binding factor 1): acts upstream of or within, IGI with ZFIN:ZDB-GENO-090916-1, ZFIN:ZDB-MRPHLNO-060214-6 PMID:20850014
- tle3a (TLE family member 3, transcriptional corepressor a): acts upstream of or within, IGI with ZFIN:ZDB-GENO-090916-1, ZFIN:ZDB-MRPHLNO-101021-7 PMID:20850014

Identifier: GO:1900052
Synonyms: regulation of retinoic acid anabolic process
Parent terms: is a regulation of ketone metabolic process; is a regulation of isoprenoid metabolic process; is a regulation of vitamin metabolic process; is a regulation of hormone metabolic process; is a regulation of lipid biosynthetic process
Regulates: regulates retinoic acid biosynthetic process
